Phenotype: lateral facial lymph vessel
Species: Danio rerio
Database: ZFIN single-gene phenotypes, by affected structure or process
Description: Superfical lymph vessel part of the facial lymphatic network  that develops from the facial lymphatic sprout.  The lateral facial lymph vessel  runs toward the mandibular arch and tracks around the eye toward the jaw.
Identifier: ZFA:0005837
Synonyms: lateral facial lymphatic; LFL
Parent terms: is a anatomical entity; is a lymph vessel; part of facial lymphatic network
Aspect: zebrafish anatomy

Genes whose perturbation gives this phenotype (5):
- vegfd (vascular endothelial growth factor D): (endothelial cell decreased amount) vegfd<uq9bh/uq9bh>; nz101Tg; y7Tg ZDB-PUB-170115-4
- mafba (MAF bZIP transcription factor Ba): (endothelial cell decreased amount) mafba<uq4bh/uq4bh>; nz101Tg ZDB-PUB-150809-5
- kdr (kinase insert domain receptor (a type III receptor tyrosine kinase)): (has fewer parts of type endothelial cell) kdr<uq38bh/uq38bh>; nz101Tg; y7Tg ZDB-PUB-190822-13; (lacks parts or has fewer parts of type endothelial cell) kdr<uq38bh/uq38bh>; nz101Tg; y7Tg ZDB-PUB-190822-13
- vegfc (vascular endothelial growth factor c): (lymphangiogenic sprout absent) vegfc<um18/um18>; nz101Tg ZDB-PUB-160914-3; (truncated) vegfc<um18/um18>; nz101Tg ZDB-PUB-160914-3; (endothelial cell decreased amount) vegfc<hu5055/hu5055>; nz101Tg; y7Tg ZDB-PUB-170115-4; 3 more
- flt4 (fms related receptor tyrosine kinase 4): (lymphangiogenic sprout absent) flt4<um131/um131>; nz101Tg ZDB-PUB-160914-3; (lymph vessel development process quality) flt4<um131/um131>; y1Tg ZDB-PUB-160914-3; (malformed) flt4<um131/um131>; y1Tg ZDB-PUB-160914-3; 4 more
